microRNA set: regulation of type B pancreatic cell development (GO:2000074)
Species: Homo sapiens
Database: miEAA, GO Annotations indirect mature

microRNAs (159):
hsa-miR-4757-3p, hsa-miR-302d-3p, hsa-miR-548e-3p, hsa-miR-302a-3p, hsa-miR-3129-3p, hsa-miR-20b-5p, hsa-miR-6764-3p, hsa-miR-6505-3p, hsa-miR-3622a-5p, hsa-miR-143-3p, hsa-miR-518c-5p, hsa-miR-196b-5p, hsa-miR-124-3p, hsa-miR-192-5p, hsa-miR-7703, hsa-miR-122b-3p, hsa-miR-99a-5p, hsa-miR-548ac, hsa-miR-125a-5p, hsa-miR-548d-3p, hsa-miR-182-5p, hsa-miR-93-5p, hsa-miR-548bb-3p, hsa-miR-450a-1-3p, hsa-miR-302d-5p,
hsa-miR-3191-5p, hsa-miR-4325, hsa-miR-557, hsa-miR-185-3p, hsa-miR-188-5p, hsa-miR-129-5p, hsa-miR-515-3p, hsa-miR-4280, hsa-miR-378b, hsa-miR-3929, hsa-miR-507, hsa-miR-27a-3p, hsa-miR-21-5p, hsa-miR-6513-5p, hsa-miR-450b-5p, hsa-miR-5582-5p, hsa-miR-548aq-3p, hsa-miR-326, hsa-miR-496, hsa-miR-100-5p, hsa-miR-450b-3p, hsa-miR-22-3p, hsa-miR-365a-3p, hsa-miR-374b-5p, hsa-miR-26b-5p,
hsa-miR-302c-3p, hsa-miR-5010-3p, hsa-miR-105-5p, hsa-miR-33b-3p, hsa-miR-335-5p, hsa-miR-10b-5p, hsa-miR-513a-5p, hsa-miR-548x-3p, hsa-miR-192-3p, hsa-miR-6824-3p, hsa-miR-548ar-3p, hsa-miR-637, hsa-miR-184, hsa-miR-654-3p, hsa-miR-548am-3p, hsa-miR-106b-5p, hsa-miR-149-3p, hsa-miR-138-5p, hsa-miR-378a-3p, hsa-miR-708-5p, hsa-miR-17-5p, hsa-miR-548az-3p, hsa-miR-206, hsa-miR-887-5p, hsa-miR-519e-3p,
hsa-miR-4478, hsa-miR-340-5p, hsa-miR-302b-5p, hsa-miR-19b-3p, hsa-miR-4689, hsa-miR-193b-3p, hsa-miR-6818-5p, hsa-miR-27a-5p, hsa-miR-4494, hsa-miR-548ah-3p, hsa-miR-7110-3p, hsa-miR-378i, hsa-miR-3122, hsa-miR-548j-3p, hsa-miR-378h, hsa-miR-519d-3p, hsa-miR-625-3p, hsa-miR-6728-5p, hsa-miR-548f-3p, hsa-miR-21-3p, hsa-miR-580-3p, hsa-miR-6844, hsa-miR-382-3p, hsa-miR-548h-3p, hsa-miR-769-3p,
hsa-miR-378c, hsa-miR-3913-5p, hsa-miR-125b-5p, hsa-miR-3680-3p, hsa-miR-552-5p, hsa-miR-2113, hsa-miR-378f, hsa-miR-365b-3p, hsa-miR-20a-5p, hsa-miR-5582-3p, hsa-miR-548aj-3p, hsa-miR-378e, hsa-miR-6826-5p, hsa-miR-4635, hsa-miR-5583-5p, hsa-miR-302b-3p, hsa-miR-542-3p, hsa-miR-5089-5p, hsa-miR-155-5p, hsa-miR-18a-3p, hsa-miR-6873-3p, hsa-miR-526b-5p, hsa-miR-199a-3p, hsa-miR-6503-3p, hsa-miR-4742-3p,
hsa-miR-548z, hsa-miR-19a-3p, hsa-miR-152-3p, hsa-miR-330-5p, hsa-miR-147a, hsa-miR-203a-3p, hsa-miR-548az-5p, hsa-miR-142-3p, hsa-miR-133b, hsa-miR-744-5p, hsa-miR-4423-3p, hsa-miR-27b-3p, hsa-miR-378d, hsa-miR-92a-3p, hsa-miR-1290, hsa-miR-4638-3p, hsa-miR-141-3p, hsa-miR-6866-3p, hsa-miR-34a-5p, hsa-miR-422a, hsa-miR-548a-3p, hsa-miR-5571-5p, hsa-miR-126-3p, hsa-miR-107, hsa-miR-185-5p,
hsa-miR-495-3p, hsa-miR-3674, hsa-miR-409-3p, hsa-miR-6817-3p, hsa-miR-548t-5p, hsa-miR-451a, hsa-miR-548ae-3p, hsa-miR-494-3p, hsa-miR-6073
